Organism: Homo sapiens
Source: ChEA3 tissue library, urinary
Content: genes co-expressed with the factor in samples of this tissue

Co-expressed genes (300):
TNK1, TMEM79, MKNK2, CRYBG2, LAD1, RARG, CDC42BPG, ZBTB42, NIBAN2, FUT3, PKP3, CNOT12, JUP, PLEKHN1, PRICKLE3, CYB561, KDF1, LSR, EPN3, SACK1H, MAP3K6, LYPD3, ESRRA, GAS2L1, EVPL,
RHOV, CEP170B, SFN, TRIM29, BCL9L, STXBP2, HSPB1, LRP10, ELMO3, TTC22, ZBTB7A, HR, DDR1, PWWP2B, TMCO4, TMEM238, CRB3, SDC1, NBEAL2, VPS18, NHSL3, SPINT1, TOLLIP, RNPEPL1, GIPC1,
EPS8L2, ZDHHC5, TMEM63B, ST14, PPP1R13L, C2CD4D, KIF1C, TRADD, CLDN7, ZNF524, CLUH, ADAMTSL5, IRF5, TOM1L2, KRT15, PITX1, PACSIN3, RBBP8NL, ESRP2, NR1H2, SMIM22, FOXN1, KRT4, HS3ST6, MMP28,
PLCD1, ARRDC1, CALML3, CYMP, RAPGEFL1, TBC1D10A, B3GALT4, ANO7L1, CASZ1, POR, ARHGEF34P, SPRYD3, ZNF385A, SACK1C, SNX33, CORO1B, RAB25, AP5B1, PKP1, RHOD, FXYD3, ARSA, PGLYRP3, TRPM4, ARHGAP27,
GORASP1, P2RY2, LRATD1, CBLC, S100A9, MAN2B2, MINK1, GRN, NECTIN4, RP11-347H15.1, FABP12, CUL9, CENPB, KRT13, CASP1P2, ZNF750, LY6D, ABHD12, GUCY2D, MYH14, PLEKHH3, LGI3, NECTIN1, SUN2, GALE,
MAPK13, MICALL1, STAP2, BOK, EPHA1, PRRG2, TSPO, DNAJB2, SIPA1L3, HES2, RPS6KA4, PGBDF, TJP3, PRKCZ, CT45A10, PHLDA3, DPP7, UNC93B1, GABRQ, PRKCD, ZBTB7C, ANXA8L1, ARHGEF5, RP11-544M22.13, TMEM54,
RETSAT, ASPG, RP11-61D1.2, SREBF1, ALDH3B2, PPL, FBXW5, LGALS7B, RIPK3, REEP4, KIFC2, S100A8, PLEKHA7, H2AJ, SULT2B1, CPTP, DSG3, TCIRG1, ITPKC, ABCF3, PRY, CMIP, KRT19, CLTB, SOWAHB,
GGT6, CAPN1, SSH3, STAT6, BCL2L2, TRAPPC14, ELOVL1, EPB41L1, TRIM26, SLC38A10, CRACDL, ANXA8, SLC25A5P4, NBL1, C19orf33, GJB5, CARD18, ZNF185, LPIN3, KRT5, AC007742.3, ELOCP26, PRYP3, NHERF1, TBCD,
ZFYVE19, KRT16, MAP3K11, MAB21L4, CRAT, SERINC2, PITPNM3, GPC1, TTC7A, RASSF7, INO80B, RNASEH2CP1, AMDHD2, KEAP1, CEBPA, CLIC3, GM2AP1, RXRA, AC006987.6, ALOX15B, EML3, INAVA, ARHGEF16, CELSR2, PITPNM1,
NUDT8, RABGGTA, ARHGEF37, VPS37C, PAOX, SMCP, CARS1P2, B3GNT8, CDY5P, CDY9P, ZBTB4, EVPLL, A4GALT, RP11-152F13.13, CAMSAP3, MARK2, HECTD3, ESPN, A2ML1, MVK, ARHGEF19, PERP, FOSL2, DGKQ, PARP10,
LAMP1, PLEKHG6, CYCSP6, TBC1D2, SIRT7, TINCR, GMIP, GAA, PCYT2, SBNO2, USP35, HACL2, GJD3, SLC35C1, FABP5P7, BAIAP2, IRF6, GBP6, CD9, SLC10A3, CYSRT1, AP1M2, IGSF3, SYT7, CLPTM1,
AQP3, PGAP6, EHBP1L1, HDAC11, RELL2, ADAM15, TACSTD2, IL17RC, STIM1, RPS6KA1, NAPA, SPINT2, DGCR2, ROGDI, KCNN4, EVI5L, GPRIN2, LIMK2, DUX4L7, MYO1C, SYTL1, ANXA1, DUX4L50, PTPN6, THEM5

Transcription factor: ZBTB7B (zinc finger and BTB domain containing 7B)
